Organism: Sus scrofa
Source: Gene Ontology annotations
Aspect: molecular function
Evidence codes: IBA biological aspect of ancestor; IEA electronic annotation

Genes annotated directly (4):
- UBE4A (ubiquitination factor E4A): enables, IEA; IBA
- UBE4B (ubiquitination factor E4B): enables, IEA; IBA
- UBOX5 (U-box domain containing 5): enables, IBA; IEA
- UBR5: enables, IBA; IEA

Genes annotated directly: enables, IEA (9):
AMFR, LOC102165807, PELI1, PPIL2, PRPF19, RBX1, STUB1, TRAF6, UBE2K

GO term: ubiquitin-ubiquitin ligase activity
Isoenergetic transfer of ubiquitin from one protein to an existing ubiquitin chain via the reaction X-ubiquitin + Y-ubiquitin = Y-ubiquitin-ubiquitin + X, where both the X-ubiquitin and Y-ubiquitin-ubiquitin linkages are thioester bonds between the C-terminal glycine of ubiquitin and a sulfhydryl side group of a cysteine residue.
Identifier: GO:0034450
Synonyms: E4
Parent terms: is a ubiquitin protein ligase activity
